Organism: Mus musculus
Source: Enrichr library MGI Mammalian Phenotype Level 4 2024
Set type: genes associated with a phenotype
Resource: http://www.informatics.jax.org/

Genes (18):
Lepr, Grin1, Gabbr1, C1ql3, Ppp1r9b, Ccr2, Ccr5, Arc, Rin1, Slc6a1, Slc17a6, Grm7, Th, CCL18, Pak3, CCL13, Tbr1, Cacna1b

Set: Abnormal Conditioned Taste Aversion Behavior MP:0002805
